# diffuse scleroderma

Organism: Mus musculus
Source: Alliance of Genome Resources disease annotations
Evidence codes: IEA electronic annotation

A rapid onset form of SYSTEMIC SCLERODERMA with progressive widespread SKIN thickening over the arms, the legs and the trunk, resulting in stiffness and disability.

Associated genes (22):
- Adipoq (adiponectin, C1Q and collagen domain containing): marker via orthology, IEA based on ADIPOQ (Hsa)
- Agt (angiotensinogen): marker via orthology, IEA based on AGT (Hsa)
- Bank1 (B cell scaffold protein with ankyrin repeats 1): implicated via orthology, IEA based on BANK1 (Hsa)
- Cav1 (caveolin 1, caveolae protein): implicated via orthology, IEA based on CAV1 (Hsa)
- Ctss (cathepsin S): marker via orthology, IEA based on CTSS (Hsa)
- Cxcl5 (C-X-C motif chemokine ligand 5): marker via orthology, IEA based on CXCL5 (Hsa)
- Fcgr2b (Fc receptor, IgG, low affinity IIb): implicated via orthology, IEA based on FCGR2A (Hsa)
- Fcgr3 (Fc receptor, IgG, low affinity III): implicated via orthology, IEA based on FCGR2A (Hsa)
- H2-Aa (histocompatibility 2, class II antigen A, alpha): implicated via orthology, IEA based on HLA-DQA1 (Hsa)
- Il10 (interleukin 10): marker via orthology, IEA based on IL10 (Hsa)
- Il13 (interleukin 13): implicated via orthology, IEA based on IL13 (Hsa)
- Il17f (interleukin 17F): marker via orthology, IEA based on IL17F (Hsa)
- Il25 (interleukin 25): marker via orthology, IEA based on IL25 (Hsa)
- Il6 (interleukin 6): marker via orthology, IEA based on IL6 (Hsa)
- Irak1 (interleukin-1 receptor-associated kinase 1): implicated via orthology, IEA based on IRAK1 (Hsa)
- Kdr (kinase insert domain protein receptor): marker via orthology, IEA based on KDR (Hsa)
- Stat4 (signal transducer and activator of transcription 4): implicated via orthology, IEA based on STAT4 (Hsa)
- Tap1 (transporter 1, ATP-binding cassette, sub-family B (MDR/TAP)): implicated via orthology, IEA based on TAP1 (Hsa)
- Tap2 (transporter 2, ATP-binding cassette, sub-family B (MDR/TAP)): implicated via orthology, IEA based on TAP2 (Hsa)
- Tlr2 (toll-like receptor 2): implicated via orthology, IEA based on TLR2 (Hsa)
- Top2a (topoisomerase (DNA) II alpha): implicated via orthology, IEA based on TOP2A (Hsa)
- Wrn (Werner syndrome RecQ like helicase): implicated via orthology, IEA based on WRN (Hsa)

Identifier: DOID:1580
Synonyms: diffuse cutaneous systemic sclerosis; Diffuse Systemic Sclerosis; sudden onset scleroderma; sudden onset sclerodermas
Parent terms: is a systemic scleroderma
